GO term: Ral protein signal transduction
Species: Drosophila melanogaster
Database: Gene Ontology annotations
Description: An intracellular signaling cassette in which a small monomeric GTPase of the RaI subfamily relays a signal.
Identifier: GO:0032484
Parent terms: is a small GTPase-mediated signal transduction
Aspect: biological process
Evidence codes: IBA biological aspect of ancestor

Genes annotated directly (2):
- CG34408 (uncharacterized protein): involved in, IBA
- kappaB-Ras (kappaB-Ras): involved in, IBA
